Organism: Mus musculus
Source: miEAA, GO Annotations indirect mature

microRNAs (9):
mmu-miR-384-3p mmu-miR-489-3p mmu-miR-758-3p mmu-miR-202-5p mmu-miR-1896 mmu-miR-30e-5p mmu-miR-324-3p mmu-miR-362-5p mmu-miR-425-5p

microRNA set: aggresome assembly (GO:0070842)
